Organism: Homo sapiens
Source: GenCC gene-disease validity submissions

Genes (1):
- TMPRSS3 (transmembrane serine protease 3): strong (autosomal recessive, Labcorp Genetics (formerly Invitae)) PMID:11907649 PMID:16021470; strong (autosomal recessive, PanelApp Australia) PMID:17551081 PMID:21786053

Disease: autosomal recessive nonsyndromic hearing loss 8
Identifier: MONDO:0010987
